Organism: Homo sapiens
Source: miEAA, miRWalk GO mature

microRNAs (25):
- hsa-let-7a-5p
- hsa-let-7b-5p
- hsa-let-7c-5p
- hsa-let-7d-5p
- hsa-miR-1-3p
- hsa-miR-124-3p
- hsa-miR-149-5p
- hsa-miR-155-5p
- hsa-miR-16-5p
- hsa-miR-193b-3p
- hsa-miR-196a-5p
- hsa-miR-21-5p
- hsa-miR-221-3p
- hsa-miR-23a-3p
- hsa-miR-26b-5p
- hsa-miR-27a-3p
- hsa-miR-30a-5p
- hsa-miR-30c-2-3p
- hsa-miR-31-5p
- hsa-miR-320a-3p
- hsa-miR-335-5p
- hsa-miR-375-3p
- hsa-miR-489-3p
- hsa-miR-505-5p
- hsa-miR-615-3p

microRNA set: GO0007031 peroxisome organization
